arg1
Homo sapiens, Harmonizome dataset GeneRIF Biological Term Annotations

arginase 1. Arginase catalyzes the hydrolysis of arginine to ornithine and urea. At least two isoforms of mammalian arginase exist (types I and II) which differ in their tissue distribution, subcellular localization, immunologic crossreactivity and physiologic function. The type I isoform encoded by this gene, is a cytosolic enzyme and expressed predominantly in the liver as a component of the urea cycle. Inherited deficiency of this enzyme results in argininemia, an autosomal recessive disorder characterized by hyperammonemia. Two transcript variants encoding different isoforms have been found for this gene. [provided by RefSeq, Sep 2011] (NCBI Entrez Gene Database, 383)

Set type: biological term
Association: gene-biological term associations from literature-supported statements describing functions of genes
Measurement: association by literature curation

Genes (5):
PROC, ARG1, CXCL8, VLDLR, ARG2
